Term: umbilical vein endothelium
Species: Homo sapiens
Database: TISSUES (Jensen lab), knowledge channel; confidence from 1 to 5
Identifier: BTO:0001416
Parent terms: is a endothelium; is a epithelium; part of umbilical vein
Child terms with annotated genes: umbilical vein endothelial cell (47)
Aspect: BrendaTissueOBO

Genes annotated directly: confidence 4, UniProtKB-RC (47):
MYLK AKAP12 ECSCR PDE4D ARL4A SCARF1 ANGPT2 RORA CCN2 ANXA2 BMAL2 VWF STYX ADD2 ACE P4HA3 ARL1 ECE1 RIPK1 CHST1 ABI1 ZRANB1 VCAM1 TNFRSF25 NDST1
SELE KCNIP2 TXNDC17 ESM1 POLI PLTP HERPUD1 CFLAR ZNF71 JAG1 FN1 S1PR1 NDRG1 SKIL FIBP SMAD7 DGKE EMCN CHST2 NDOR1 TNFAIP2 FADD
